Organism: Homo sapiens
Source: Enrichr library CellMarker Augmented 2021
Set type: marker genes of a cell type
Resource: http://biocc.hrbmu.edu.cn/CellMarker/

Genes (98):
RASAL3, SASH3, TRAV12-3, NKG7, IL2RB, LTA, GZMA, TRBV2, UBASH3A, TRBV27, GRAP, TRAV12-1, MS4A1, CD247, TRAV12-2, GZMM, TRAV3, S1PR4, TRBV6-1, TRBV9, TRBC1, LCK, TRBV19, GZMH, IGHD,
TBX21, TRAV9-2, TRAV13-2, TAPBPL, TRBV5-1, TRAV8-2, CEACAM21, IGHM, SLAMF6, TRBV6-6, TRAV19, SIRPG, TRBV5-6, CD2, TRAV13-1, SELL, TRAF3IP3, TRBV6-2, CXCR3, SIT1, CD3E, CCR7, ZAP70, TRAC, CD79B,
LSP1, NCR3, TRBV5-4, TRBC2, TRAV17, PTPRCAP, TRBV7-9, BTLA, TRBV29-1, CD52, TRAV29DV5, TRBV7-2, TRBV20-1, TRAV4, CD48, TRAV8-3, LTB, ITGB7, GPR174, CD40LG, IGHV1OR15-1, TBC1D10C, TRAV38-2DV8, TRAT1, SLAMF1,
TRAV21, TRAV26-1, GZMK, P2RY10, TRAV8-6, TRBV18, HCST, PRF1, IL2RG, TRAV8-4, TRBV4-1, TRBV6-5, PYHIN1, CD5, TRAV14DV4, ICOS, CD79A, SP140, TRAV2, CD27, TRBV7-8, TRBV3-1, FCMR

Gene set: Memory B cell:Liver
